ZNF79 (zinc finger protein 79)
Homo sapiens, ChEA3 tissue library, all tissues

Content: genes co-expressed with the factor in samples of this tissue

Co-expressed genes (300):
OR6L2P, ACP4, GGCX, FZR1, ZNF446, E4F1, WFIKKN1, CIMAP1A, TIGD5, AJM1, PEX39, RCE1, RTEL1-TNFRSF6B, NTN3, LENEP, RECQL4, DMPK, P2RY11, MSLNL, BEST1, KAZALD1, CIMAP1B, RNF225, CSNK1D, COX20,
ARHGDIA, IFFO1, LRRC24, DNASE1L2, FSCN2, B3GALT4, AC004980.7, MCCD1, MAP3K12, RXFP4, SPSB2, RP11-69H7.2, GPR179, HEXIM1, TAS1R3, FOXD4L4, GSTT1, RNF224, JMJD8, ZNF324, TRIM41, HSD17B1P1, CTB-60B18.10, ZNF276, RAB11FIP3,
DNAAF8, RABL6, FREY1, MSH4, ACTL11P, FOXD4L3, CTU2, CGB7, IL17C, KRT87P, TMEM184A, EME2, ST3GAL2, ANTKMT, KRT8P29, ZNF646, CBFA2T2, CTD-2521M24.13, TMC5, GGA3, MLST8, MCRIP2, ZSWIM4, TMEM120B, FDPSP8,
CFAP410, SLFNL1, MFSD12, PRR25, TEX2, CSPG4P11, PTGER1, SLC33A2, TEDC2, MC1R, HAGHL, BRICD5, SLC9A5, CICP16, SLC34A3, RAB26, DNAH17, ZNHIT2, SLC27A1, SPHK2, AC006014.8, FOXD4L1, RP5-935K16.2, ZNF629, KBTBD4,
ARFGAP2, C11orf91, DOHH, GLI4, TMPRSS9, SURF6, P2RX2, METRN, CA15P1, TLCD1, RP11-551L14.7, PRSS53, PAQR4, RP11-152F13.13, CCDC57, ACBD4, CHRNG, POMZP3, ZNF814, CACTIN, MRNIP, QRFP, FBXL9P, LZTR1, PANO1,
PLEKHG6, MROH2A, C8orf82, NQO2, RPL15P4, ZNF831, SENP3-EIF4A1, SLC25A10, RSPH6A, UFSP1, MZF1, ZBTB12, SLC35B2, C20orf204, HSD17B1, MST1, RP4-816N1.8, DRC9, RHOF, MAPK15, MPI, CSPG4P10, PDF, GIPC3, FRMD7,
AC005488.11, VSTM5, ARMC7, GMPPB, DUS1L, MED16, CDT1, RHOBTB2, PLCH2, ZBTB45, ZNF8-ERVK3-1, AP000721.4, RP11-216N14.5, GLIS2, WDR24, SLC67A1-AS, NSUN5P1, RAB40C, CCDC24, IL3RA, FLAD1, GBX1, SLC25A35, NKPD1, DVL2,
DBP, SMPD3, ARHGEF18, LRFN4, ENPP7, RNF40, AVPR2, EMG1, FKBP6, SPATA2L, SLC46A1, PPP1R35, TRIM52, KRABD2, KLB, TAF6L, TBL3, ZNF740, PHOX2A, SLC16A11, FAM131A, SIGLEC16, CIAO3, KCNK7, LRWD1,
THPO, PPP1R26P1, TSPAN31, ARHGAP39, MAMDC4, FOXM1, PANK2, SEC14L2, SLC10A5, RRP7A, PTOV1, SARM1, HCFC1R1, CTD-2105E13.6, TEX22, NFE2L3, ZNF213, DDX11L5, RP11-339B21.8, TLCD3A, BEST4, RP11-22B23.2, CPSF4L, AC145212.2, FAAP100,
CARD14, PYCR3, SLC50A1, SNX32, PGP, BANF1P2, DBNL, SAMD11, INPP5E, ZNF687, SPATC1, NDUFB10, SSR4P1, MTX1LP, IL9RP3, VPS9D1, SLC68A1, MCMDC2, SLC38A10, RP11-488L18.3, HPDL, SGSH, SETD1A, AMH, TGIF2P1,
HYPK, GRIN3B, C19orf67, CABLES2, IQCC, COX6B2, CTC-281F24.5, VWA5B2, CHRND, SFXN2, ZNF580, TSSK5P, SIGLEC11, CPTP, NAXE, LCAT, ASB6, NOL3, SLC6A9, GS1-124K5.10, DENND2B, CENPA, ARTN, LBHD1, ACAP1,
SPAG4, DCST2, POLR3H, B3GNT4, KRT18P37, DGCR8, CCDC78, PGAM5, DNAJC9, FAM86B3P, LRRC14, SCAND2P, ARFRP1, CPSF4, TBC1D8, CICP3, NDUFB9P1, ARRDC1, SERHL2, KREMEN2, DDX56, PHPT1, NANOS1, BCRP2, CTD-2550O8.5
